PENTOSTATIN
Homo sapiens, Probes & Drugs

Targets (5):
- ADA (adenosine deaminase): inhibitor; biochemical pActivity 10.8; drug target
- ADORA1 (adenosine A1 receptor): biochemical pActivity 6.39
- ADORA2A (adenosine A2a receptor): biochemical pActivity 5.47
- ADORA3 (adenosine A3 receptor): biochemical pActivity 5.44
- PTGS1 (prostaglandin-endoperoxide synthase 1): biochemical pActivity 5.18
